# Self-reported hyperthyroidism/thyrotoxicosis 20002 1225

Organism: Homo sapiens
Source: Enrichr library UK Biobank GWAS v1
Set type: genes mapped to variants associated with a trait
Resource: https://www.ukbiobank.ac.uk/tag/gwas/

Genes (31):
TRIM39, MAS1L, PTPN22, IP6K3, CTLA4, PGBD1, HLA-DRA, ZBTB9, CEP128, CFB, GRM4, ZDHHC2, HLA-DPB1, GTF2H4, SCAND3, RPP21, UBD, BTN1A1, MICB, TRIM38, LINC01556, DDR1, TRIM27, OTUB2, MICA,
HLA-DQA1, H2BC13, OR2H2, ZNF184, ATF6B, CARMIL1
